autosomal recessive dyskeratosis congenita 2
Rattus norvegicus, Alliance of Genome Resources disease annotations

A dyskeratosis congenita that has material basis in an autosomal recessive mutation of the NOLA2 gene on chromosome 5q35.3.

Identifier: DOID:0070017
Synonyms: DKCB2; NHP2-RELATED CONDITION
Parent terms: is a Autosomal Recessive Dyskeratosis Congenita
Evidence codes: IEA electronic annotation

Associated genes (1):
- Nhp2 (NHP2 ribonucleoprotein): implicated via orthology, IEA based on NHP2 (Hsa)
